# uterus interstitial leiomyoma

Organism: Xenopus tropicalis
Source: Alliance of Genome Resources disease annotations
Evidence codes: IEA electronic annotation

An uterine fibroid that is located within the myometrium.

Associated genes (1):
- bcl2l1 (BCL2 like 1): marker via orthology, IEA based on BCL2L1 (Hsa)

Identifier: DOID:13955
Synonyms: intramural leiomyoma of uterus
Parent terms: is a uterine fibroid
